Gene set: Gyrate Atrophy
Species: Homo sapiens
Database: Harmonizome dataset DisGeNET Gene-Disease Associations
Description: OMIM mapping by NeuroDevNet. [LS]. (Human Disease Ontology, DOID_1415)
Link: https://www.disgenet.org/browser/0/1/0/C0018425
Set type: disease
Association: gene-disease associations curated from genetic association studies
Measurement: genetic association by data aggregation from genome-wide association and other genetic association studies

Genes (8):
ARG2, OAT, PLXNA2, PRKAA1, PRKAA2, PRKAB1, RNASE1, ST8SIA4
